ash1 (absent, small, or homeotic discs 1)
Drosophila melanogaster, ChIP-Atlas target genes

Method: ChIP-seq peaks within 1 kb of the transcription start site, averaged over public experiments; at most 1,000 genes are listed

Genes ranked by mean peak score (1000):
ORY, ap, Ptx1, TM4SF, CG4338, MtnA, CG8500, FBXO11, Src64B, HDAC1, D19B, CG43293, SMC1, Hsp68, Pp1-Y1, dup, SRPK, lbe, Set2, CG1998, pnt, D19A, CG7386, CG32264, Vsx1,
Sox21b, caup, Lac, nub, Uba1, CG43711, Gbeta13F, Gp150, Eip63E, Tm1, TER94, inv, eyg, CrebB, Fbl6, mts, Rack1, tmod, atl, grn, Dr, Der-1, Mpcp2, CG43246, wapl,
opa, mtd, mab-21, dikar, alph, CG31041, Kpc1, CG42542, CG11360, bel, scny, put, Usp1, trh, yps, mod(mdg4), CG18766, Not1, Nt5c, sktl, CG42724, CG10286, PlexB, Ppa, rno,
mri, retm, frj, Ubc6, Trf4-1, CG12112, Tlk, Rala, Cnx99A, vig, cad, mld, ss, en, Socs36E, CG17681, inc, CG14795, jagn, cyst, Fis1, Svil, eIF4E1, nod, Pka-C1,
Pde11, CG15160, Dlg5, CG4970, CycA, Snx27, CG5674, osa, CG14657, Drat, E5, dlp, RecQ5, gudu, CG5149, Abl, CG11964, mys, fs(1)h, Fen1, Dek, H15, Ntan1, Rme-8, CG2003,
CG3548, ATPsynF, RpS29, mid, Trp1, Mhcl, Akt, bin3, Vsx2, CG8950, Mov10, zpg, Rexo5, RpL30, scrib, plum, CG10321, Meltrin, Wdr62, emc, noi, eIF4G2, Vha26, CG33111, Tpst,
CG46311, Maf1, Df31, CG32486, MCU, Sar1, Zmynd8, PAN3, Nf1, CG30122, sick, ast, S, CG4612, Brca2, CG6621, ro, T48, RpS21, CG3104, trbd, dmt, bsf, Sf3a1, Ntf-2r,
Irc, e(r), Vha68-2, toc, Rm62, ave, Rpn6, SmE, CG34132, aux, CG31516, conv, Sps1, CG44001, CG44000, CG33995, CG31650, RpS30, CG2924, gro, CG11030, L, Galk, RpL41, NaCP60E,
AGO1, His4r, STUB1, ssp3, eRF1, UbcE2M, Dhps, SoxN, Nf-YB, CG10462, nsl1, c(3)G, Acyp2, Pym, su(Hw), Su(H), Polr2I, CIAPIN1, CG10492, Hrb87F, B52, Nnf1a, HnRNP-K, Hers, Mnn1,
Clamp, Neb-cGP, Capr, lectin-22C, Su(dx), CG5068, porin, SmydA-3, NAT1, RpL23A, NFAT, CG2691, Aptx, CG32301, CG2017, tsh, snRNP-U1-C, gukh, Sec61alpha, Daxx, pico, eIF3b, RhoGAP19D, Patronin, CG1812,
mib1, CG9175, RpL37A, DPCoAC, CG5180, p, lace, Creld, mago, Tmtc3, nero, Socs16D, CG1910, CG2224, CDase, stl, CycB, Lrr47, Fatp1, Tomosyn, CG10011, CG2519, wap, Usp2, Rtnl1,
Hph, RhoGEF3, Ugt316A1, Sfxn2, blw, CG8613, CG42260, CG7881, beta-Man, Orai, mtgo, cno, Tfb1, CG13096, vimar, smash, CG30156, CG17002, ctrip, beta-PheRS, NSD, BOD1, THADA, eIF3f1, wcy,
RpL7, Ripalpha, EndoA, CG4949, CG14292, tai, Spn, Mgat1, CG43308, CheA56a, Ino80, tws, TAF1C-like, MESK2, CG10098, Alh, eIF2gamma, Su(var)3-9, Set, Pino, fwd, woc, Cdk2, yrt, Rab26,
Pc, esc, TAF1B, Invadolysin, nanos, CG11779, Chpf, RpS12, Adk2, Hsp70Ba, Secp43, ND-B8, pds5, kra, Mppe, CG31957, CG9801, tea, MFS10, CG1513, skd, dod, PolA2, CG31064, myo,
ey, tty, fliI, l(2)gd1, Reps, Khc-73, Pits, CG5916, Mic26-27, CG18011, Klp98A, fry, OstDelta, CG16717, CG14488, pcs, Rbbp5, trc, CG9018, Nasp, CG32221, ACXD, mEFTs, Dhc36C, Cirl,
CG8642, CG2790, CG12851, stc, Wsck, RhoGDI, Gpdh1, CG8004, spoon, CG17816, ArgRS-m, wg, unc-4, EDTP, Roc2, Buffy, Ku80, Cks30A, coro, cg, mRpL17, ftz-f1, Tudor-SN, slmb, sina,
CG5793, M6, Glg1, CG9630, vsg, SH3PX1, eIF5B, armi, CG46463, vg, ScsbetaA, Rab30, Caper, heph, Pep, Msp300, Pi3K68D, Vps16A, TrpRS, jvl, CG17746, TfIIEalpha, CG10026, CG7692, C3G,
CG10038, Prtl99C, Atg16, dmpd, RanBPM, Chchd3, sgll, Dap160, Cdc27, pths, CG2993, Top2, Tapdelta, Srp54k, Gen, Rtf1, chm, Cul5, Bicra, Ilk, CG33791, CG18170, Trmt112, CG12104, Pez,
Cpr, ems, N, Glyp, CG5114, CG4259, MED25, Hs6st, CG8089, CG7544, tun, Regnase-1, mus301, Setx, SNF4Agamma, CG31688, lic, hep, hyd, Syx17, Cdep, CG4502, Usp15-31, CG9776, CG14645,
mthl14, E(bx), Dok, mahj, mRpL13, PTP-ER, CG10602, CG14561, Vha55, Snx3, RpL23, CG13531, AMPdeam, Unc-115a, Sap-r, CG9988, Gga, CG4896, CG3408, Ir60e, CG13585, sowah, lbl, imd, Dp1,
Rab5, Axud1, alc, Rab7, CG8788, CG44286, Epp, mRpS17, Nop60B, CG11629, MFS16, CG34203, CG3308, noc, Pgm2a, CG10139, l(3)psg2, Rab35, Drp1, CSN6, CG7945, Taf1, bchs, P5cr-2, CG5823,
CG30020, CG42324, CG1764, Scsalpha1, mbc, Yif1, Nup98-96, CG6425, LeuRS-m, LRR, Dhc64C, Cka, cnn, Golgin97, CG4853, CG31122, tant, Jon65Ai, Cpsf160, Asx, sax, Nop17l, ari-2, Ndf, spag,
msk, DnaJ-60, CG42568, rdx, cnc, smg, CG5087, PIG-C, CG7546, Dpm2, CG12016, lute, Pp2B-14D, hoip, Mst36Fa, CG31751, cmet, cana, robo2, eff, Mat1, PolA1, hpo, CG15120, Pcif1,
Sbf, lbk, CG10731, Prosalpha7, CG32939, CG18542, CG1671, IntS8, CG6479, sky, Nup50, Dph1, Asap, dome, Ubqn, Mob2, Gdap2, Lis-1, CG2059, CG1677, Vps16B, SpdS, Calr, Ptp99A, CG12163,
pAbp, Sur-8, CG5359, Fsn, Dp, wkd, Hacl, Snp, Gyf, CG13501, Usp32, Rab8, Hr39, Adf1, tinc, cib, cert, Alg1, arr, CG14322, lap, Sdc, Sara, CG10055, Syb,
Hsc70-4, janB, janA, Sry-beta, Sry-alpha, plx, SamDC, Rab23, Sec23, MTA1-like, pic, nuf, Xrp1, CG7966, Spt20, Slu7, Pkc98E, Khc, CG33017, Utx, Top1, Phs, mrj, Ccdc85, CG9875,
CG32473, CG30195, CG2852, UQCR-Q, mRpL11, eca, Rbfox1, HtrA2, Drgx, SmD3, Oda, Tsp42Ea, CG30159, Cisd2, Brd8, dgo, Sse, Prosbeta5, Nup153, Hrs, CG9784, fl(2)d, CG13339, vig2, TTLL5,
CG31510, CG17249, CG13430, Bro, BORCS7, Rpp20, Pka-R2, Corin, COX6B, CG33932, CG18809, CG1598, CG12128, Ubc2, CG32767, timeout, Mms19, Kat60, CG34308, smo, WASp, CkIalpha, CG17078, bs, Cdc5,
CG1233, CG11788, CG10444, mRpL53, g, CG33155, Sfmbt, Dd, CG5439, CG43925, CG1486, lds, Or9a, CG10445, RIOK2, GlnRS, CG32267, CG14971, CG32409, p38b, Glo1, CG9008, CG5721, ACC, bves,
Stt3A, orb, Nup205, FAM21, Cdc16, CG11180, CG43367, Cerk, Atg13, ClC-c, CG5235, pll, TfIIA-L, Chc, CPT2, 14-3-3zeta, Rpt1, Tsp42Ee, PDZ-GEF, Nelf-A, Mtap, CG6550, CG3337, msl-2, Tsp42Ed,
ND-PDSW, RpS11, CG6791, Bub1, Nin, polo, BubR1, loaf, fy, emb, lin, Pgi, Syt14, CG9795, CASK, COX7AL2, Sirt7, CG42446, CG30380, CG30379, CG30349, CG17931, CCT8, Eaf, ckn,
aPKC, RpS15, CG9344, CG4927, Bre1, nemy, milt, Vps45, Taf4, LTV1, CG9393, mnb, Tsp86D, SelR, CG13192, l(2)k10201, Non1, MRP, Gug, CG6983, Tsr1, Spec2, RpL13A, Dph4, sno,
Sik3, REG, CG42855, tacc, Kdm5, Tsp26A, ScpX, Hus1-like, CG17597, Gmppb, ssp2, Nxf3, Nup44A, Meics, grau, Rop, Ras64B, CG9346, CG5292, pzg, prod, norpA, CG12974, Ufc1, CG8389,
CG13692, CG11885, CG3651, QIL1, stx, ras, Sirt1, Pi3K21B, DnaJ-H, sba, CG6966, CG31141, eIF3a, CG1074, Lamp1, Ube4B, frtz, ana2, SecS, Pax, Nopp140, MESR6, CG7148, CG13751, Cont,
ERp44, CG3632, SCaMC, Cpsf6, sra, prg, oaf, Slh, Agpat2, fand, CG6191, CG45088, mRpS21, Droj2, ck, anne, RAF2, CG1142, Agpat3, Mtl, CG5611, RtGEF, La, Pkn, Fib,
CG3085, pod1, htt, RtcB, CG15117, mTTF, neur, CycT, promL, Jasper, CG15528, tral, sti, alpha-Man-Ib, Pdhb, omd, flfl, CG6638, CG43078, foi, Ntf-2, GstO1, CG5913, CG31626, Bin1,
Coq9, CG10949, Arpc2, Rho1, CG8414, Pex1, Cdc6, SCAR, aus, Enoph, ATPsynG, CG7879, Tmep, CG5885, CG4598, Vamp7, Sting, Nadk1a, CG6923, CG43062, Aatf, alpha-Catr, CG16787, eIF2alpha, RPA1,
Mcm2, l(3)76BDm, asf1, Pak, Git, Elp2, DnaJ-1, l(2)34Fd, Rab14, Arp3, brat, CG6325, otp, Mef2, CG3500, Mapmodulin, squ, grp, flw, Fibp, Deaf1, retn, CG7457, CG31457, Vha16-1,
Ogdh, Phm, Pask, zip, uzip, tou, l(1)G0320, RpS28b, nudC, c12.2, c12.1, Hip1, Gk2, sp3, Acadvl, CG5653, CG5021, JIL-1, VhaM9.7-b, Lmpt, COX8, jar, elm, MED27, prage,
lost, CG13085, Alp12, Gyc76C, CG42637, RpL14, Pglym78, Nelf-E, HemK1, CG11882, capt, Tango14, Scr, P5CDh1, Desat1, Cdk12, Ppt2, robo1, pr, neb, RpL31, CG31522, CG12929, pasi2, Septin1
